Organism: Homo sapiens
Source: ChEA3 tissue library, upper GI
Content: genes co-expressed with the factor in samples of this tissue

Co-expressed genes (300):
RP11-286N22.8, CCR4, MCOLN2, ASB3, TCAF2, PCDHA4, GYG2P1, CYSLTR1, KYNU, ZNF556, MMS22L, AGBL2, MAN1C1, MYCBPAP, NUGGC, OPRD1, CFAP74, METTL21A, ZNF506, TRAPPC3L, KLRD1, RPL7, CLN3, RPS6KA5, MCF2L2,
RPL21P17, NAV3, EMP3, IGHVII-30-43, WDPCP, ACSM2A, FSIP2, MGAT4C, OR7D2, FAM153B, FAM221A, DOCK8-AS1, ZNF493, HTN1, SLC25A26, SYT12, CRYBB2P1, GPR137C, MYO15A, METTL8, HLA-DQA1, ADGRD2, COQ3, RPL13AP23, UQCRHL,
KCNE4, AGMAT, GPX8, TNFSF14, TAF8, GNRHR2, NR2F1, P3H4, NLGN1, CATSPERG, RP11-402K9.1, SLC25A45, CPT1C, TTC7B, SPINK9, CARM1LP, RPS29, CLCN3P1, SKA1, SCD5, RPL17P44, C2orf92, REL, FAM174B, ZNF793,
ZNF445, TMEM212, GPALPP1, ITK, ZNF382, RPS15, TNFRSF9, RP11-307A17.2, APPBP2, RPS25, DACT3, AC110926.4, SH2D3A, MEIOC, RPS19, CYP46A1, CA5A, XAF1, RPL37A, FBXO15, SHISA9, ZC3H11D, ZNF829, SGK3, LINC02898,
NALCN, C5AR2, IGHVII-23-1, NANOG, DFFB, MIPOL1, CD226, PTN, HUNK, C2CD3, CFAP54, SLC25A30, CCDC122, ADAMTS4, NMNAT1, AC131263.1, RILPL2, RPL34, GFI1B, ZMYM6, SLC43A2, PHAF1, TPRXL, UBE2E3, LIN9,
RPL23AP65, AGBL1, FCRL5, CABP1, TLL2, DPY19L3, ZNF37BP, DDHD1, SAG, ORAI2, CFAP69, WTIP, HOXA6, CFAP68, USP49, ZNF675, RP11-749H20.3, RASGRP3, OPHN1, NOPCHAP1, GBP4, CSMD3, ZBTB8B, ACSL6, RP5-961K14.2,
MBD5, RP11-708L7.9, ZNF774, AC073333.1, SLC13A4, SLFN12L, RPL13A, CTCFL, RPS11P1, GATAD1, TMEM91, USHBP1, KIR3DX1, AP006285.1, AP006285.2, TRIM69, XRCC2, YWHAQP5, RPS28, SCIMP, FAM228B, LAYN, TTLL3, CMYA5, RTKN2,
AC005154.8, AC004824.1, AC004824.2, CLN5, CTC-260F20.3, KCNV1, CHST12, GASK1B, SMIM8, GTF2H2, IBA57, PYHIN1, ADAM32, ZNF562, RPL31, RCC2P3, ZNF273, COX7B2, SEC14L6, SERBP1P6, SLC35E3, STK3, ZNF674, ADARB2, RGR,
DOC2A, RP11-126D17.1, AC130464.1, ARHGAP28, CNTN4, CTRC, TPTEP1, HCAR1, CNKSR3, MTND4P30, RP11-15J10.8, ACOT13, MPV17L, MTND6P18, SCLY, CTSC, IGF2BP2, TMEM45A, RPLP0P2, TMEM167B, CCL5, SIRT2, SPATA6L, PCDH18, LILRB4,
ZNF850, RPAP2, DHX36, HERC2P8, RP11-91J3.1, MICA, NEDD4, PDE11A, LRCH3, ZNF843, GNPTG, CT45A8, SLC2A14, RP11-153M7.3, ADGRL1, RP5-859M6.1, TPH2, ZSCAN30, RP1-303A1.1, TRIM73, NLRP8, SNX22, ATXN3, RP1-101G11.2, DNAJC18,
ZDHHC15, FAAP24, GABPB2, GLIPR1L2, PPP3CB, RFTN2, UBXN1, RP4-764D2.1, TMEM68, LCLAT1, MEX3B, NCMAP, F2RL3, MOGAT3, CLMP, CA5B, ZFP42, LAPTM4A, RP11-580J4.1, NME7, ZEB2, AKR7L, NXNL2, AP002962.1, FRMPD3,
GOLGA2P5, ATP9B, SSTR2, C8orf44, AC008686.1, CPXM1, FKBP7, HERC2P5, KPNA5, HINFP, DHFR2, PEAK1, GRAMD4P3, FAM124A, XKR5, ASTN2, GGCX, HOXB6, BRI3, OR10V3P, RBM20, RPS27, C15orf40, RP11-805L22.2, RILPL1

Transcription factor: ZNF225 (zinc finger protein 225)
